# Ehlers-Danlos syndrome, periodontitis type

Organism: Homo sapiens
Source: GenCC gene-disease validity submissions

Genes (2):
- C1R (complement C1r): supportive (autosomal dominant, Orphanet) PMID:27745832
- C1S (complement C1s): supportive (autosomal dominant, Orphanet) PMID:27745832

Identifier: MONDO:0007527
